# MP_NERVOUS

Organism: Mus musculus
Source: MSigDB 2026.2.Mm, Mammalian Phenotype Ontology

increased, skittish, behavior induced by stimulation such as handling, touching or noise

Members (5):
Cers6, Fscn1, Ggt1, Mrpl3, Oca2

Exact source: MP:0008912
